Organism: Drosophila melanogaster
Source: Alliance of Genome Resources disease annotations
Evidence codes: IEA electronic annotation

Associated genes (1):
- Klc (Kinesin light chain): implicated via orthology, IEA based on KLC2 (Hsa)

Disease: SPOAN syndrome
A neurodegenerative disease characterized by spastic paraplegia, axonal neuropathy, dysarthria, acoustic startle, and congenital optical atrophy and that has material basis in homozygous mutation in the KLC2 gene on chromosome 11q13.2.
Identifier: DOID:0060491
Synonyms: KLC2-RELATED CONDITION; spastic paraplegia, optic atrophy, and neuropathy; spastic paraplegia, optic atrophy, and neuropathy syndrome; spastic paraplegia, optic atropy, and neuropathy; spastic paraplegia, optic atropy, and neuropathy syndrome
Parent terms: is a autosomal recessive disease; is a syndrome; is a motor peripheral neuropathy; is a optic atrophy; is a paraplegia
